Aspartoacylase (ASPA)
Therapeutic Target Database, clinical trial target

Gene: ASPA
Synonyms: Aminoacylase-2; ACY-2
EC number: EC 3.5.1.15
Function: Catalyzes the deacetylation of N-acetylaspartic acid (NAA) to produce acetate and L-aspartate. NAA occurs in high concentration in brain and its hydrolysis NAA plays a significant part in the maintenance of intact white matter. In other tissues it acts as a scavenger of NAA from body fluids.

Drugs by highest clinical status
Phase 1/2: BBP-812
